skin disease
Rattus norvegicus, Rat Genome Database disease ontology annotations

An integumentary system disease that is located in skin.

Identifier: DOID:37
Synonyms: dermatoses; dermatosis; genodermatosis; skin and subcutaneous tissue disease; skin diseases; skin disorder
Parent terms: is a sensory system disease; is a integumentary system disease; is a Skin and Connective Tissue Diseases
Child terms with annotated genes: cutaneous lupus erythematosus (13); exanthem (31); Birt-Hogg-Dube syndrome (3); tyrosinemia type II (1); multiple cutaneous and mucosal venous malformations (2); autoimmune disease of skin and connective tissue (210); epidermal nevus (11); C syndrome (1); Frank-Ter Haar syndrome (1); pigmentation disease (355); dermatomyositis (41); filariasis (7); allergic cutaneous vasculitis (1); granulomatosis with polyangiitis (11); sweat gland disease (224); keratosis (172); reactive cutaneous fibrous lesion (25); dermatitis (463); facial dermatosis (2); scalp dermatosis (8); lipomatosis (12); photosensitivity disease (29); breast disease (7507); mastocytosis (9); nail disease (75); hair disease (320); mongolian spot (14); eyelid disease (300); localized scleroderma (12); chronic ulcer of skin (48); rosacea (4); BOCKENHEIMER SYNDROME (1); Infectious Skin Diseases (206); Acneiform Eruptions (64); Skin Abnormalities (414); Metabolic Skin Diseases (52); Eczematous Skin Diseases (316); Skin Neoplasms (416); Dermal Fibrosis (3); Pruritus (28); Ectodermal Dysplasia-Skin Fragility Syndrome (1); Erythema (80); Genetic Skin Diseases (730); Foot Diseases (20); Prurigo (1); MASS Syndrome (2); Nephrogenic Fibrosing Dermopathy (5); Papulosquamous Skin Diseases (167); XEROSIS AND GROWTH FAILURE WITH IMMUNE AND PULMONARY DYSFUNCTION SYNDROME (1); sebaceous gland disease (42); vascular skin disease (179); hemorrhoid (1)
Further genes annotated only to more specific terms: 8339
Evidence codes: ISO sequence orthology; ISS sequence or structural similarity

Genes annotated directly (70):
- Akap9 (A-kinase anchoring protein 9): ISO from CTD PMID:16835338
- Alox12 (arachidonate 12-lipoxygenase, 12S type): ISO from CTD PMID:22533443
- Apba2 (amyloid beta precursor protein binding family A member 2): ISO from CTD PMID:28720099
- As3mt (arsenite methyltransferase): ISO from CTD PMID:39828879
- Atxn7 (ataxin 7): ISO from CTD PMID:16835338
- Ccl20 (C-C motif chemokine ligand 20): ISO from CTD PMID:16835338
- Ccl4 (C-C motif chemokine ligand 4): ISO from CTD PMID:16835338
- Ccrl2 (C-C motif chemokine receptor like 2): ISO from CTD PMID:16835338
- Cd44 (CD44 molecule): ISO from CTD PMID:16835338
- Cd83 (CD83 molecule): ISO from CTD PMID:16835338
- Cxcl2 (C-X-C motif chemokine ligand 2): ISO from CTD PMID:16835338
- Ercc2 (ERCC excision repair 2, TFIIH core complex helicase subunit): ISO from CTD PMID:17050553 | susceptibility, ISO PMID:19834688
- Fgfr2 (fibroblast growth factor receptor 2): ISO from CTD PMID:22533443
- Fyn (FYN proto-oncogene, Src family tyrosine kinase): ISS from MouseDO
- Gadd45b (growth arrest and DNA-damage-inducible, beta): ISO from CTD PMID:16835338
- Galntl5 (polypeptide N-acetylgalactosaminyltransferase-like 5): ISO from CTD PMID:28720099
- Gjb3 (gap junction protein, beta 3): ISO from CTD PMID:16372802
- Golga4 (golgin A4): ISO from CTD PMID:16835338
- Gstm1 (glutathione S-transferase mu 1): ISO from CTD PMID:16353154
- Gsto1 (glutathione S-transferase omega 1): ISO from CTD PMID:17548696
- Hspa1a (heat shock protein family A (Hsp70) member 1A): ISO from CTD PMID:16835338
- Id2 (inhibitor of DNA binding 2): ISO from CTD PMID:16835338
- Ier3 (immediate early response 3): ISO from CTD PMID:16835338
- Il10 (interleukin 10): ISO PMID:21357384 | severity, ISO PMID:21357384 | susceptibility, ISO PMID:21357384
- Il1a (interleukin 1 alpha): ISO from CTD PMID:16835338; ISO PMID:8524866
- Il1b (interleukin 1 beta): ISO from CTD PMID:16835338
- Il1r1 (interleukin 1 receptor type 1): ISO from CTD PMID:22533443
- Il1rn (interleukin 1 receptor antagonist): ISO from CTD PMID:16835338
- Il6 (interleukin 6): ISO from CTD PMID:22533443
- Inpp5a (inositol polyphosphate-5-phosphatase A): ISO from CTD PMID:25759212
- Kcnj2 (potassium inwardly-rectifying channel, subfamily J, member 2): ISO from CTD PMID:16835338
- Kl (Klotho): ISO from CTD PMID:9363890
- Minpp1 (multiple inositol-polyphosphate phosphatase 1): ISO from CTD PMID:16835338
- Mmp21 (matrix metallopeptidase 21): ISO from CTD PMID:16984259
- Mthfr (methylenetetrahydrofolate reductase): ISO from CTD PMID:17548696
- N4bp2l2 (NEDD4 binding protein 2-like 2): ISO from CTD PMID:16835338
- Ndufb8 (NADH:ubiquinone oxidoreductase subunit B8): ISO from CTD PMID:16835338
- Nr4a2 (nuclear receptor subfamily 4, group A, member 2): ISO from CTD PMID:16835338
- Ogg1 (8-oxoguanine DNA glycosylase): ISO from CTD PMID:16759981
- Or5j1 (olfactory receptor family 5 subfamily J member 1): ISO from CTD PMID:28720099
- Pde4b (phosphodiesterase 4B): ISO from CTD PMID:16835338
- Peli1 (pellino E3 ubiquitin protein ligase 1): ISO from CTD PMID:16835338
- Pfkfb3 (6-phosphofructo-2-kinase/fructose-2,6-biphosphatase 3): ISO from CTD PMID:16835338
- Pias1 (protein inhibitor of activated STAT, 1): ISO from CTD PMID:16835338
- Prss8 (serine protease 8): ISO from CTD PMID:22705055
- Pten (phosphatase and tensin homolog): ISO from CTD PMID:19321504
- Ptgs2 (prostaglandin-endoperoxide synthase 2): ISO from CTD PMID:15451306
- Ptx3 (pentraxin 3): ISO from CTD PMID:16835338
- Rfx3 (regulatory factor X3): ISO from CTD PMID:16835338
- Rgs1 (regulator of G-protein signaling 1): ISO from CTD PMID:16835338
- Rufy3 (RUN and FYVE domain containing 3): ISO from CTD PMID:16835338
- Scd (stearoyl-CoA desaturase): ISO from CTD PMID:21661758
- Sfpq (splicing factor proline and glutamine rich): ISO from CTD PMID:16835338
- Sgcz (sarcoglycan zeta): ISO from CTD PMID:28720099
- Skil (SKI-like proto-oncogene): ISO from CTD PMID:16835338
- Sod2 (superoxide dismutase 2): ISO from CTD PMID:16835338
- Sox18 (SRY-box transcription factor 18): ISO from CTD PMID:16835338
- Srp68 (signal recognition particle 68): ISO from CTD PMID:16835338
- Ssbp1 (single stranded DNA binding protein 1): ISO from CTD PMID:16835338
- Taf1d (TATA-box binding protein associated factor, RNA polymerase I subunit D): ISO from CTD PMID:16835338
- Tnf (tumor necrosis factor): ISO from CTD PMID:16835338 | severity, ISO PMID:21357384 | susceptibility, ISO PMID:21357384
- Tnfaip6 (TNF alpha induced protein 6): ISO from CTD PMID:16835338
- Tnik (TRAF2 and NCK interacting kinase): ISO from CTD PMID:16835338
- Tra2a (transformer 2 alpha): ISO from CTD PMID:16835338
- Trappc10 (trafficking protein particle complex subunit 10): ISO from CTD PMID:16835338
- Ube2e1 (ubiquitin-conjugating enzyme E2E 1): ISO from CTD PMID:16835338
- Uso1 (USO1 vesicle transport factor): ISO from CTD PMID:16835338
- Usp13 (ubiquitin specific peptidase 13): ISO from CTD PMID:16835338
- Zfand6 (zinc finger AN1-type containing 6): ISO from CTD PMID:16835338
- Zfp267 (zinc finger protein 267): ISO from CTD PMID:16835338
